Organism: Danio rerio
Source: Alliance of Genome Resources curated wild-type expression
Aspect: zebrafish anatomy

Genes expressed here (3):
- rbp4 (retinol binding protein 4, plasma): (Larval:Days 21-29, RNA in situ) PMID:16929533
- apoeb (apolipoprotein Eb): (Larval:Days 21-29, RNA in situ) PMID:16929533
- sp8b (sp8 transcription factor b): (Larval:Days 21-29, RNA in situ) PMID:26892237

Structure: apical ectodermal ridge pelvic fin bud
Apical ectodermal ridge that is part of the pelvic fin bud.
Identifier: ZFA:0001385
Synonyms: apical ectodermal ridge pelvic fin buds
Parent terms: is a anatomical entity; is a apical ectodermal ridge; part of pelvic fin bud
